Organism: Homo sapiens
Source: Harmonizome dataset DISEASES Text-mining Gene-Disease Association Evidence Scores
Set type: disease
Association: gene-disease associations from automated text-mining of biomedical literature
Measurement: association by text-mining

Genes (41):
- TNFRSF19 (TNF receptor superfamily member 19)
- F3 (coagulation factor III, tissue factor)
- SCUBE1 (signal peptide, CUB domain and EGF like domain containing 1)
- NEDD8 (NEDD8 ubiquitin like modifier)
- F2 (coagulation factor II, thrombin)
- STAB2 (stabilin 2)
- GOT1 (glutamic-oxaloacetic transaminase 1)
- GOT2 (glutamic-oxaloacetic transaminase 2)
- DBT (dihydrolipoamide branched chain transacylase E2)
- OPCML (opioid binding protein/cell adhesion molecule like)
- PARVA (parvin alpha)
- NTM (neurotrimin)
- HLA-DOB (major histocompatibility complex, class II, DO beta)
- AMFR (autocrine motility factor receptor)
- WNT10A (Wnt family member 10A)
- PIK3C2A (phosphatidylinositol-4-phosphate 3-kinase catalytic subunit type 2 alpha)
- GP2 (glycoprotein 2)
- ISG15 (ISG15 ubiquitin like modifier)
- IFNAR2 (interferon alpha and beta receptor subunit 2)
- POLI (DNA polymerase iota)
- TLR8 (toll like receptor 8)
- NPPC (natriuretic peptide C)
- PITX1 (paired like homeodomain 1)
- MBL2 (mannose binding lectin 2)
- NONO (non-POU domain containing octamer binding)
- PRSS21 (serine protease 21)
- CPB2 (carboxypeptidase B2)
- DAXX (death domain associated protein)
- CHIT1 (chitinase 1)
- SLC5A7 (solute carrier family 5 member 7)
- PROS1 (protein S)
- ABO (ABO, alpha 1-3-N-acetylgalactosaminyltransferase and alpha 1-3-galactosyltransferase)
- ICAM1 (intercellular adhesion molecule 1)
- GGT1 (gamma-glutamyltransferase 1)
- MBTPS1 (membrane bound transcription factor peptidase, site 1)
- IL10 (interleukin 10)
- VCAM1 (vascular cell adhesion molecule 1)
- LCN2 (lipocalin 2)
- MIF (macrophage migration inhibitory factor)
- SERPINC1 (serpin family C member 1)
- C3 (complement C3)

Gene list: crimean-congo hemorrhagic fever
A viral infectious disease that is a hemorrhagic fever, has_material_basis_in Crimean-Congo hemorrhagic fever virus, which is transmitted_by Hyalomma ticks. The infection has_symptom headache, has_symptom high fever, has_symptom back pain, has_symptom joint pain, has_symptom stomach pain, has_symptom vomiting, has_symptom red eyes, has_symptom flushed face, has_symptom red throat, has_symptom petechiae (red spots) on the palate, has_symptom jaundice, has_symptom nosebleeds, and has_symptom blood in the feces and urine. (Human Disease Ontology, DOID_12287)
